Asherman Syndrome
Homo sapiens, DisGeNET, all sources

UMLS: C0156372
Class: Disease or Syndrome

Score below 0.1, mostly text-mined (7):
AMH CSF1 ATN1 LIF CXCL12 CXCR4 PROM1
